colorectum
Homo sapiens, Harmonizome dataset TISSUES Curated Tissue Protein Expression Evidence Scores

The colon and rectum considered as a unit. (BRENDA Tissue and Enzyme Source Ontology, BTO_0001613)

Set type: tissue
Association: protein-tissue associations by integrating evidence from manual literature curation
Measurement: association by literature curation

Genes (1374):
FAM3D HABP2 AP3B1 RAN CASD1 ZNF468 RPRD1A ATF7 ICA1 AIG1 GALE DIDO1 CYP4A11 CUL3 USP22 ESAM RPL37 ORMDL3 CFLAR ZG16 KIF16B SNAP47 RNF19A IDH2 SLC39A5
TNPO3 TMC4 CLDN8 SERPINA1 FPGT IQGAP1 AKNAD1 HADHB LSAMP RPS18P12 ZWINT SDCCAG8 CD177 RPL18 OLFM4 SERBP1 CFAP410 SNCG TSPAN8 RELT AKR7L FOXF1 FTSJ3 CCL7 VIRMA
LITAF AMT LGALS12 ADAMTS5 CEACAM7 CLDN3 IL17RE ZNF496 SETDB2 FBXL5 SLC47A1 U2AF1L4 CUX1 PPHLN1 SLC35E1 EIF3E BTNL3 FAM161A H2AC15 HSPD1 GUCY2C ANAPC1 PLAGL1 RNASEL SSR2
PPP1R21 DNAAF5 FTL SCEL SPDL1 HOXA9 OGT ATP5F1A DDOST SAMD9 SLC11A2 TMEM45B FHIT PARP8 TMPRSS4 STX12 SNRNP25 DBR1 FBXO22 SMS TSC22D3 NPM1 H2AC11 ABCF2 AK2
ELP6 SEMA4A PHC2 GUCA2B STX3 ZDHHC3 PHETA2 PGA4 PPP1R26 CLEC18A SRSF6 CDCA8 HYAL1 ASPHD1 RPS19 LEFTY1 B3GNT1 GCNT3 TRNAU1AP IARS1 STAP2 TMED10 MRPS12 ILK SLC22A7
RPL26 AP3B2 ST13 ACY3 PTPN4 HDAC8 TMEM61 PPP1R9A TM4SF4 WWOX SLC25A39 FCGRT GLMP CD164 CHCHD2 AMDHD1 PEDS1-UBE2V1 ROBO4 BCLAF3 ADGRG1 BOLA3 NMUR2 SMCO4 CDX2 ASAP3
TRIM31 E2F5 SPRTN MCMDC2 CKMT1A CHEK2 SMAGP FOS PRPS1 PYGB CDH17 BBS1 OTUB1 ARHGDIA ZSWIM1 BARX2 LRG1 PLCD3 B3GALT5 ALPG UCK1 HFE UBE2S SLC28A2 SERPINA4
H2AC13 SEL1L3 KLKB1 DROSHA RORC B3GALT1 TENT5A TP53 SDCBP MGLL TASP1 USP34 TFF3 ERC1 CGNL1 CLDN7 TFF1 PLEKHA5 GADD45A FBXL12 SDAD1 SLC22A4 NCKAP1L PFN1 AGR2
MAP3K10 NUCKS1 WDR55 CCHCR1 UGT1A8 PPIL4 DEPTOR ZBTB20 BEST2 ODAPH TMEM187 SPRING1 MTRFR RAP1B TRMT1 CNPPD1 KRT18 SCNN1A RHOJ SPATA7 SUMF2 SMPDL3B GAPVD1 AKR1C3 CARF
TSEN2 IGF2BP2 DPP9 EPS8L3 AKR1C1 ELMO3 NXPE4 DRC3 AOX1 TLE1 UBXN1 MYH14 ETFA HPGD DHRS9 GATAD2A MPPED2 GHDC FANCC TYMS APOA4 SUPT3H UBQLN4 CXCR3 NPRL2
BTN2A1 ASMTL IQCB1 PTPRJ ADGRE5 SLC37A4 TP53RK ZZZ3 ARSD RGS14 FTH1 FAM3A PLK2 PRDM10 AHRR SLC35H1 LPAR2 CTSO ZCCHC10 HOXB6 RPS6 MRAP2 TDP2 DCAF8 GPBP1L1
BPGM ABLIM3 CASZ1 MYO10 PPP2R1A CACUL1 DNHD1 SPON2 TMEM223 KRAS CAPN13 PYCARD HERPUD2 GTF3C2 TRABD2A MFSD11 TSPAN13 CALB2 CAMLG CTBP2 MYCT1 C2CD4A LIMA1 TMEM80 PDZK1
LYZ ESRP1 ACTR3B SPDEF CHCHD4 SGIP1 FCGBP EIF4ENIF1 UBAP1 PGK1 PABPC1 MORF4 C1R IL37 RPL5 KIF18A VPS26A GADD45G ATAD3A ZNF555 NUP62CL SLC23A3 RPL24 SIGIRR ACADM
TMX3 ITGB7 GREM2 GSKIP GCHFR WFDC1 FA2H INO80B VPS35 GADD45GIP1 PYCR1 TMEM39B SVEP1 TPI1 ACOT4 CNNM2 CEACAM1 RIPOR1 BSPRY TRAF3IP2 ANXA2 LIME1 TRIM39 ZNF616 OGG1
AQP2 BCAS3 TNIP1 MIS18BP1 LGALS9C PLSCR1 OGFOD2 GKN1 FOXRED2 OSBPL2 CAPRIN1 CCKBR POF1B CLCN3 GLUL ATF7IP SRI AZGP1 GIPR ZNF586 AHCYL2 RPS10 LTBP3 PRDX2 SLC39A14
PSME3IP1 TFF2 FBXW5 ATP11B ABCE1 EIF3L GUSB RPL39 SLC26A3 HNRNPA0 LGALS2 ATRIP WSB2 CREB3L1 CWH43 RAB23 GDE1 SMAD3 ADCK5 C3orf52 PAPSS2 PHB2 HEATR6 TMEFF2 PFDN1
DMAP1 BIVM ATXN2L SYMPK MAP2K2 ABCB6 MBNL2 PTPRB SNORA29 NLRP2 P4HA3 CCDC92 P4HB NDUFB9 LMO2 H2AC17 NPHS2 PTOV1 KLK6 LMNA TMC7 ABCB5 RUVBL1 SLC27A2 DNAJC19
ZFP64 RP1L1 PRR15 GDPD2 LIPH DPEP1 DNAJB2 CAD CRYBG3 MIR4315-1 ANKRD34B TUBB TRIOBP ZNF217 MICAL2 PLAAT3 NQO1 SLC35F2 RPL9 NAA35 HKDC1 SLC6A7 CD44 MBTD1 SNRPA1
SLC23A1 ASS1 PLCL1 RNASE2 JDP2 GRM8 MIOX NCBP3 GANC RNF40 CXXC1 MT1X PTPN3 GLB1 DNAAF2 HAUS5 FKBP2 MTDH ASB8 MPZL3 CYP3A5 CRADD SLC47A2 ALDH1A1 TCF7L2
SRPRB FAM156A RAB1A EIF4EBP1 PPP1CC TSEN15 GLB1L2 GALNT10 SGO2 RANBP3 TRMT2B SRRM1 DUS2 GAPDH UBE2K DNAJA3 TERF2IP CLMN PTPN12 MAP4 MDM2 ABTB2 ADTRP SLC35B3 ACOT7
NOXA1 BCL2L1 REG4 MTMR8 AP1M2 ATP8B4 RARG SLC22A6 SLC38A12 PGPEP1 ARHGAP32 TYW2 CNOT8 CLCNKA TXNDC12 STK16 NIP7 ZNF394 GALNT11 RPL28 PYCR2 RAB17 MARS1 FLVCR2 PLK1
GALNT9 MELK ANKMY2 GEMIN8 TPST2 SNX3 MTAP SOD1 COASY CBLIF SCAPER IMPDH2 TBC1D2B PSTK STUB1 FBXL20 TMEM200A FKBP8 PROM1 DDX24 NSUN4 ENTR1 CASP5 CYTL1 PARVB
TMBIM1 CD59 SLC44A4 ISG15 EEF1G RPS6KA1 MED18 MAPKAPK3 NLRP3 ARHGEF17 ESYT2 LRRC49 FERMT2 ZNF529 RSAD1 CLDN4 TMEM214 GADD45B DSG2 GGT6 SLC9A3 MAP3K9 RMC1 RGN CSDC2
GABARAPL1 RBM15B GAL3ST2 EEF1D GOLGA2 MOCS1 PTK7 RNF167 LAMB1 NR2C1 ATP8B1 NOSTRIN EZR MUCL3 DAP3 EGLN3 CDC25C MRPL34 AKAP7 ESYT3 TCEA3 AGTRAP RPL35A NAA16 RAB21
HSD17B11 MED1 ZFP2 PCGF2 IL12RB1 CA9 CWC27 LRRFIP2 KRTCAP2 PEX6 POU2AF3 TDG CLIP1 MRPL38 CA7 ADGRL3 XPNPEP2 TPM3 RELA RETREG1 PARP1 FGFR1 RHOA CERS6 SLC22A23
CHST12 SLC35D2 ANKEF1 ZNF524 RNGTT PRRC2B SLC17A5 PDE10A HAUS7 TADA3 EI24 RPL21 NDE1 NAPEPLD NCF2 RAD17 PPM1A SLC22A2 FAM50A SLC2A4 TGM2 SUMO1 CKB PROC APIP
CDC20 PTTG1IP TP73 BLTP1 RBM28 GRAMD2B PHKA2 SIDT1 BIN2 PPIE RPS8 FOXI1 SLC6A18 ALDH9A1 LYG1 PLA2G15 THRAP3 KRT7 GSDMB SHROOM3 LYPLA2 GSTP1 XRN2 FIG4 AHCY
ARHGEF38 PPP1CB EEF1AKMT3 PYY ACBD4 NR1H4 YTHDF1 SPATA20 ANXA9 FLAD1 SMTN POGZ DEPP1 SPIB COQ6 FMO1 RNF43 QDPR DHRS3 CD151 ARID5B GTF2IRD2B SRSF9 RNF111 TMEM184C
U2AF2 SLC9A2 AEN DUSP6 TSHZ1 NIPSNAP2 RPS29 SLC61A1 STEAP3 SIRT7 CARD14 AHNAK2 TYW1 NEUROG3 RTEL1 GDA APTX RAB25 GPA33 CALML4 ZNF280C BCLAF1 UNC45A ETS2 ANKRD13C
IFT38 TMEM252 CNPY3 TRPM7 PECR SFTA2 ZMYND11 FNTA UBXN11 H2AC16 ATL2 DEAF1 COL3A1 RSRC2 PLEKHB2 AADAC NDUFA9 SUMF1 ZNF552 FUT5 SMU1 NEMF E2F4 SLU7 SLC14A1
SLC12A2 TGFA DENND1C PPP6R3 CCL24 LEO1 PEX19 SDHA TRIT1 FERMT1 FAM151A NR4A1 RPL3 HMOX2 RBM8A HSP90AB1 MUC4 CLDN2 DNAJB5 MISP PRPF4 AKR1C2 MCM2 KRT24 CDK18
SCAP PRICKLE3 UTP6 SRP14 TUBAL3 SOD3 GOSR2 PPP1R14D CES3 MRPS11 TNFRSF21 SMG8 KCTD5 PDE5A SLC29A1 RPS2 PCDH18 ANKZF1 NARS1 TNS2 COPZ1 TDRD6 WNT11 CLEC7A CLIC5
EPCAM ZNF280D ENO1 SAE1 PSKH1 NFKB1 CLTRN IMMT ITPKB CCL26 CTNNB1 TMEM39A CISH MTIF3 LARP1 NBN AURKA ST8SIA1 EIF3K ACVR2A UBE2V2 CARS2 RASSF9 BTF3 YWHAB
SMUG1 MTHFD2 SMARCC2 CTSZ ANXA13 PGA3 CCDC80 PRSS8 PPP1R1B SLC35B2 CARD6 CTSL NOTUM BOLA1 POPDC2 SNRPF RHOF ZC4H2 SELENBP1 EXOC3-AS1 GALNT12 SLC16A9 MCRS1 DUSP18 NECAP2
ERAL1 NTRK1 FAU TM9SF2 CNOT11 REN C1QTNF1 SLC22A12 HOXB5 PTPRR TSPAN3 H1-0 FAM114A1 ABHD17AP1 ZNF562 LNX2 GLRX2 TMEM248 EXOC3 CLRN3 MT1M UGT1A10 FABP1 CS HNRNPF
TP53I3 HHLA2 PLEKHA1 AP3S2 ATP8B2 KCNK15 MBOAT7 CDK5RAP3 POLR2J ZNF28 KMT5B SLC30A5 CNDP2 KLHL24 MEP1A RNF185 HDAC5 RPS3 EPN3 HOXD9 ACOX2 TINAGL1 ACADL SMAD2 METTL18
MTARC2 SLC35A2 GAREM1 TRMT2A DHX58 PTBP1 ZNF3 MUC3A MYOM3 APPL2 ICOSLG CD82 MSTN REL PMF1 E2F3 SNX7 NOP14 ABCC3 AFTPH PDGFRA PLEKHA3 MUC13 FAAH2 SLC28A1
CLPTM1L SP1 DPYS LMLN TPM1 CLTC AGRN ACKR5 PLD3 DHX32 GLS HDX CDCA4 CIMAP1D HDAC7 NOP2 MIR4315-2 DCDC2 SQLE PPP1CA PHF23 AKR1A1 RAB22A GPATCH4 SMYD3
PSG3 VPS8 HSPA8 POLR1A PKP3 EGLN1 RNF186 WDR1 CLCA4 SMIM3 DPH2 PIMREG PAX4 NMNAT3 GLO1 OTUD4 OCLN PRPF6 NOX1 ARSB CBX8 MS4A12 TSPAN33 SLTM SND1
RPS15A TPM2 C8G METTL25 NEK3 MSL1 FAM234A SH3RF2 UNC5CL TRAF2 MDM4 VSIG2 CRYAA LTB CXCL17 GFM2 FRMD8 CPE WDR77 SRRM2 C17orf78 YY1AP1 LGALS3BP SLC35A3 NMRK1
SMYD2 P4HTM B4GALT4 ALDOA PATZ1 SPINT1 EFR3A PAFAH1B1 JAK1 ENC1 PTGES CACYBP FUT3 WDR44 HNRNPDL GJB2 IRF2BP1 G3BP1 SLC16A1 TRMO FBP2 TOR4A TRIM15 RNASE3 BTG1
SULT1A1 LYRM1 TBCD DOK4 PRKCZ GPRC5A CORO7 VAV2 HLA-DRA TBC1D23 RNF38 ATXN7 SLC39A10 STC1 PAXIP1 TICRR KITLG HSD17B2 ATP7A KHNYN VPS52 USP48 PRRC2C MECP2 GTF2IRD1
ANXA10 ALDH1L1 SNX2 AK1 DHRS4L2 ANGPT2 INSL5 LGALS9B THOC5 CSNK1G2 RNASET2 ZNF212 C6orf89 ZNF821 SEPTIN11 THNSL2 COQ10A SERPINB6 TSPAN1 KLC3 ETV4 RPLP0 BTBD2 ZNF561 SLC5A10
VPS45 CRABP2 MGME1 RUVBL2 USH1C RSL1D1 GNB3 SMAP1 MFSD6 CDX1 ST7L NOS2 TNFRSF10B ABHD17A ADGRG5 HOXD10 STARD10 CXCR4 ANXA7 KIF20B CYP2B6 PDIA3 EWSR1 MARS2 ELOC
MUC2 STOML1 CBX4 ALG13 WARS1 CLCA1 HTR2B G3BP2 SRSF1 CTDP1 BCO1 SLC22A11 PAQR5 MLX TBC1D9B AXL MYO5B PHF10 DYRK1B TCF19 CTNNA1 LARP4 ISX SLC25A3 TMEM54
PHF20L1 ACSL5 FOXH1 INTS8 ANXA3 CHP2 GTF2I FGF19 BKGD DPP4 LGALS4 YWHAZ ATIC CFB LRPPRC SEC11A DOCK10 ZNF250 HSPG2 TMEM184A KCTD9 RPS20 RPS18 MACC1 CCT7
ALDOC NFIB LGALS8 POLR1D FOXM1 HACD4 ARHGAP29 HSPA5 GSTM1 RPS5 ATP4B CASK HSPA9 DAO DNA2 TMTC3 TRAPPC11 EDN2 CIDEC RAB3IL1 LRRC66 BRAF KRT8 PSMB6 NOXO1
EDEM2 DNAJC10 HEPH TSC22D1 SLC19A2 GDAP2 ITPA CDC40 RNH1 HMBS CMPK1 PLIN3 EREG TP53I11 ZNF22 EXOSC2 GHRHR HNF1B ARHGAP8 DMRT3 ATP6V0D2 ACTRT3 STARD3NL LAT PGAP3
FURIN LIF SLC25A16 ACTN1 PAMR1 CLNS1A QPCTL FGFR3 TMEM86A MANF WFDC2 ATG9A CKMT1B NSMF SPINT2 PPP2R5D MYH11 MICAL1 C16orf89 DGCR6L TSKU MEPCE PCNX2 EEF1A1 CALR
NUP85 EIF6 NXPE1 TIGD6 DVL2 ADIPOR2 CD109 SOD2 HDHD3 YWHAG TAF1B MOB2 SLC25A34 DCHS2 TPD52 RASAL3 CYB5D2 SRSF5 TMEM134 ARHGEF10L WDR13 EGF ASCC2 TP53I13 NIPSNAP1
TRPV4 ASPN GLDN CDKN2AIP CSTPP1 NAGPA SMAP2 SLC41A3 ERCC6L GIPC2 GIN1 RPL27A NLRX1 PSEN2 SLC28A3 ARFGEF3 UPP1 OXCT1 SLC44A3 TRIM39-RPP21 LAMTOR5 TMC5 ATPSCKMT ZNF830 VRK2
BLCAP STK17A ARHGEF19 GUF1 RPS9 TMEM267 SH3D19 VPS33A BRD3 HAUS6 LARP1B IL15 CYP27A1 WSB1 PPP1R12A UMPS INTS12 ITM2C CEP89 ARL15 LGALS9 TRIM8 TRAPPC3 DNAJB12 DDAH1
AKAP1 DEFB1 CLEC2B PHOSPHO1 CLEC18C SURF1 CYP4F11 WDFY3 SLC30A9 PCNX1 DOCK2 OSMR LPCAT4 DISP1 FEM1C SCFD2 PEDS1 HSPH1 INTS11 GSN AHCYL1 MUC12 SGK2 HMBOX1 TM4SF20
PIGG VTA1 TM2D3 HPDL CARMIL1 SULF2 BTNL8 SPG11 SLC12A8 SLC5A12 RAC1 ALAS1 DPY19L4 MMP7 IGFBP4 HDAC11 ATP10B KIF21A PEX26 ASPM TMIGD1 ZFAND1 SYBU RAB19 GNPNAT1
INPP1 GOSR1 ACOX1 CYB5R1 CHORDC1 CDK10 MTERF1 DDX21 RPL13 PODN LRRC19 UBE2E1 ANKRD49 YIF1B DNTTIP2 AQP8 PMPCA FAM110B MUC20 RETSAT DUS1L SEMA4B ST3GAL4 MRPL49
